Anus Neoplasms
Homo sapiens, DisGeNET, all sources

UMLS: C0003463
Class: Neoplastic Process

Score 0.3 or more (1):
- IFNB1 (interferon beta 1)

Score below 0.1, mostly text-mined (7):
CCND1 BRAF FHIT OPA1 PEBP1 TP53 MACROH2A2
